# left ventricular noncompaction 1

Organism: Homo sapiens
Source: GenCC gene-disease validity submissions

Genes (1):
- DTNA (dystrobrevin alpha): limited (autosomal dominant, Ambry Genetics); limited (autosomal dominant, Labcorp Genetics (formerly Invitae)) PMID:1123827 PMID:11238270

Identifier: MONDO:0011403
